Asimilobine
Homo sapiens, Probes & Drugs

Targets (4):
- BCHE (butyrylcholinesterase): biochemical pActivity 5.0
- DRD1 (dopamine receptor D1): cellular pActivity 5.14
- DRD2 (dopamine receptor D2): cellular pActivity 5.24
- HTR2C (5-hydroxytryptamine receptor 2C): cellular pActivity 6.34
